Endothelial cells, Pituitary
Mus musculus, singleCellBase

Papers: Pioneer and nonpioneer factor cooperation drives lineage specific chromatin opening
Tissue: Pituitary

Markers, PMID 31444346 (1):
- Plvap (plasmalemma vesicle associated protein)
